Organism: Sus scrofa
Source: Gene Ontology annotations
Aspect: biological process
Evidence codes: IBA biological aspect of ancestor

Genes annotated directly (3):
- VAV2 (vav guanine nucleotide exchange factor 2): involved in, IBA
- VAV1 (vav guanine nucleotide exchange factor 1): involved in, IBA
- CD40 (CD40 molecule): involved in, IBA

Further genes annotated to more specific terms (145):
A0A287B4M8, A0A287BRI2, A0A5G2QDW5, A0A5G2QE87, A0A5G2QUX3, A0A8W4F8F6, ABL1, AP3B1, BAG6, BAX, BLK, BLNK, BMX, BTK, BTN1A1, BTNL2, BTNL9, C3, C3AR1, C5AR1, C5AR2, CD19, CD247, CD276, CD28,
CD3D, CD3E, CD4, CD79A, CD79B, CD8A, CHUK, CLEC12B, CLEC7A, CMKLR1, CTLA4, DENND1B, EIF2B2, EIF2B5, ERMAP, F1RNG5, FCAR, FCER1A, FCER1G, FCGR1A, FCGR3A, FCHO1, FER, FYB1, FYB2,
FYN, GATA3, GPLD1, HHLA2, HMGB1, I3LCM1, I3LD26, I3LPG1, ICOSLG, IFNG, IRAK1, IRAK2, IRF3, ITK, KDSR, KIT, KLHL6, KLRD1, LAT, LAT2, LBP, LCK, LCP2, LIME1, LOC100511639,
LOC100512174, LOC100513868, LOC100515837, LOC100517285, LOC100519314, LOC100521529, LOC100522225, LOC100523789, LOC100525227, LOC100622460, LOC100624191, LOC106507518, LOC110260307, MALT1, MBL2, MEF2C, MNDA, MS4A1, MYD88, MYO1G, NCR3, NFAM1, NFATC2, NFKB1, NFKBIA,
NFKBIZ, NMI, NOS2, OAS1, PDE4B, PIGE-108A11.3, PIK3AP1, PLCG2, PRAM1, PRKCE, PRKD2, PTGDR2, PTPN22, PTPRC, RAB11FIP2, RBCK1, RC3H1, RC3H2, RELA, RFTN1, RGCC, RIPK2, RNF31, S100A14, SCIMP,
SH2B2, SKAP1, SPPL3, SYK, TBK1, TEC, THEMIS, THEMIS2, TIRAP, TLR2, TLR4, TLR5, TMIGD2, TNIP2, TNIP3, TRAF6, TXK, TYROBP, VTCN1, WNK1

GO term: immune response-regulating cell surface receptor signaling pathway
The series of molecular signals initiated by an extracellular ligand binding to a receptor on the surface of the target cell capable of activating, perpetuating, or inhibiting an immune response.
Identifier: GO:0002768
Synonyms: immune response-regulating cell surface receptor signalling pathway
Parent terms: is a immune response-regulating signaling pathway; is a cell surface receptor signaling pathway
Child terms with annotated genes: immune response-activating cell surface receptor signaling pathway (118); immune response-inhibiting cell surface receptor signaling pathway (20); Fc receptor signaling pathway (12)
